Compound: Poriol
Species: Homo sapiens
Database: DSigDB
Evidence: PubChem bioassay activity

Targets (19):
- APOBEC3G (apolipoprotein B mRNA editing enzyme catalytic subunit 3G): Average IC50 2.68 uM
- BAZ2B (bromodomain adjacent to zinc finger domain 2B): Potency 56.2341 uM
- CACNA1B (calcium voltage-gated channel subunit alpha1 B): IC50 13.1 uM
- CASP6 (caspase 6)
- CTDSP1 (CTD small phosphatase 1): IC50 4.744 uM
- EIF4H (eukaryotic translation initiation factor 4H)
- GSTO1 (glutathione S-transferase omega 1)
- L3MBTL1 (L3MBTL histone methyl-lysine binding protein 1): Potency 3.9811 uM; Potency 6.7016 uM
- LARGE1 (LARGE xylosyl- and glucuronyltransferase 1)
- MBD2 (methyl-CpG binding domain protein 2)
- MCL1 (MCL1 apoptosis regulator, BCL2 family member): IC50 3.94408 uM
- PABPC1 (poly(A) binding protein cytoplasmic 1)
- PLA2G7 (phospholipase A2 group VII)
- POLB (DNA polymerase beta): Potency 1.2589 uM; Potency 5.0119 uM
- POLH (DNA polymerase eta): Potency 8.9125 uM
- POLK (DNA polymerase kappa): Potency 14.1254 uM
- PSIP1 (PC4 and SRSF1 interacting protein 1): IC50 9.391 uM
- TRA (T cell receptor alpha locus)
- UHRF1 (ubiquitin like with PHD and ring finger domains 1)
